Organism: Mus musculus
Source: Alliance of Genome Resources disease annotations
Evidence codes: IEA electronic annotation

Associated genes (1):
- Nlrp12 (NLR family, pyrin domain containing 12): implicated via orthology, IEA based on NLRP12 (Hsa)

Disease: familial cold autoinflammatory syndrome 2
A familial cold autoinflammatory syndrome characterized by autosomal dominant inheritance that has material basis in heterozygous mutation in the NLRP12 gene on chromosome 19q13.
Identifier: DOID:0090063
Synonyms: FCAS2; NLRP12-associated hereditary periodic fever syndrome; NLRP12-related condition
Parent terms: is a autosomal dominant disease; is a familial cold autoinflammatory syndrome
